Organism: Homo sapiens
Source: Human Phenotype Ontology gene annotations

Genes with this phenotype in their diseases (1):
- GUCY2D (guanylate cyclase 2D, retinal): Leber congenital amaurosis 1 (OMIM:204000)

Phenotype: Hyperthreoninuria
An increased concentration of threonine in the urine.
Identifier: HP:0003296
Synonyms: High urine threonine levels
Parent terms: is a Increased aspartate family amino acid level in urine
